Term: cerebellum
Species: Rattus norvegicus
Database: TISSUES (Jensen lab), knowledge channel; confidence from 1 to 5
Description: A large dorsally projecting part of the brain concerned especially with the coordination of muscles and the maintenance of bodily equilibrium, situated between the brain stem and the back of the cerebrum , and formed in humans of two lateral lobes and a median lobe.
Identifier: BTO:0000232
Parent terms: part of metencephalon
Child terms with annotated genes: hypophysis (308)
Aspect: BrendaTissueOBO
Further genes annotated only to more specific terms: 308

Genes annotated directly: confidence 4, UniProtKB-RC (21):
Kcnk3 Ntrk2 Kyat1 Tpbg Slc1a6 Calb1 Trnau1ap Dab1 Atn1 Kcnh1 Slc11a2 Kcnh5 Nrg2 Sh3kbp1 Reln Slc1a1 Neurod1 Mrgprd Camkk2 Snrpn S1pr1
